GO term: angiogenesis involved in coronary vascular morphogenesis
Species: Rattus norvegicus
Database: Gene Ontology annotations
Description: Blood vessel formation in the heart when new vessels emerge from the proliferation of pre-existing blood vessels.
Identifier: GO:0060978
Synonyms: angiogenesis involved in cardiac vascular morphogenesis; angiogenesis involved in heart vascular morphogenesis; coronary blood vessel angiogenesis; coronary vasculature angiogenesis
Parent terms: is a angiogenesis; part of coronary vasculature morphogenesis
Child terms with annotated genes: cell migration involved in coronary angiogenesis (1)
Aspect: biological process
Evidence codes: IEA electronic annotation; IMP mutant phenotype; ISO sequence orthology

Genes annotated directly (5):
- Vegfa (vascular endothelial growth factor A): involved in, IMP PMID:11397779
- Tgfbr1 (transforming growth factor, beta receptor 1): involved in, ISO
- Ace (angiotensin I converting enzyme): involved in, IMP PMID:22123369
- Nrp1 (neuropilin 1): involved in, IEA; ISO
- Fgf2 (fibroblast growth factor 2): involved in, IMP PMID:11397779

Further genes annotated to more specific terms (1):
Pdgfrb
